familial hyperaldosteronism II
Homo sapiens, Rat Genome Database disease ontology annotations

A familial hyperaldosteronism characterized by hypertension due to increased aldosterone, often with hypokalemia that has material basis in heterozygous mutation in the CLCN2 gene on chromosome 3q27.

Identifier: DOID:0061249
Synonyms: Familial Hyperaldosteronism, Type II; FH II; HALD2
Parent terms: is a autosomal dominant disease; is a familial hyperaldosteronism
Evidence codes: EXP inferred from experiment; IAGP association of genotype and phenotype; ISS sequence or structural similarity

Genes annotated directly (2):
- CLCN2 (chloride voltage-gated channel 2): EXP from CTD PMID:29403011; IAGP from ClinVar; IAGP from ClinVar PMID:15505175; 9 more | susceptibility, IAGP from OMIM
- SATB1 (SATB homeobox 1): IAGP from ClinVar
